Organism: Homo sapiens
Source: DSigDB
Evidence: PubChem bioassay activity

Targets (19):
- NFKB1 (nuclear factor kappa B subunit 1)
- TNFRSF10B (TNF receptor superfamily member 10b)
- OPRD1 (opioid receptor delta 1)
- APLNR (apelin receptor): IC50_Mean 1.05 uM
- OPRM1 (opioid receptor mu 1)
- RAB9A (RAB9A, member RAS oncogene family): Potency 0.5623 uM
- TNFSF10 (TNF superfamily member 10)
- SENP7 (SUMO specific peptidase 7)
- RELA (RELA proto-oncogene, NF-kB subunit)
- NPC1 (NPC intracellular cholesterol transporter 1): Potency 1.2589 uM
- STAT3 (signal transducer and activator of transcription 3)
- SENP6 (SUMO specific peptidase 6)
- AGTR1 (angiotensin II receptor type 1): IC50 7.431 uM
- STAT1 (signal transducer and activator of transcription 1)
- CCR6 (C-C motif chemokine receptor 6)
- TDP1 (tyrosyl-DNA phosphodiesterase 1): Potency 3.6626 uM; Potency 5.1735 uM
- APAF1 (apoptotic peptidase activating factor 1)
- SENP8 (SUMO peptidase family member, NEDD8 specific)
- GPR183 (G protein-coupled receptor 183)

Compound: 3-Phenyl-5H-indeno[1,2-c]pyridazin-5-one
